microRNA set: endoplasmic reticulum lumen
Species: Homo sapiens
Database: miEAA, miRPathDB GO Cellular component mature

microRNAs (8):
- hsa-miR-124-3p
- hsa-miR-199a-5p
- hsa-miR-29a-3p
- hsa-miR-29b-3p
- hsa-miR-29c-3p
- hsa-miR-335-5p
- hsa-miR-767-5p
- hsa-miR-7843-3p
